Organism: Homo sapiens
Source: miEAA, miRBase Seed family mature

microRNAs (1):
- hsa-miR-6740-5p

microRNA set: GUUUGGG
